Organism: Homo sapiens
Source: Human Phenotype Ontology gene annotations

Genes with this phenotype in their diseases (1):
- DYM (dymeclin): Dyggve-Melchior-Clausen disease (OMIM:223800)

Phenotype: Multicentric ossification of proximal femoral epiphyses
Identifier: HP:0006450
Parent terms: is a Abnormal ossification involving the femoral head and neck; is a Abnormality of the epiphysis of the femoral head
